microRNA set: regulation of fibroblast apoptotic process
Species: Homo sapiens
Database: miEAA, miRPathDB GO Biological process mature

microRNAs (8):
- hsa-miR-10a-5p
- hsa-miR-10b-5p
- hsa-miR-127-3p
- hsa-miR-19a-3p
- hsa-miR-203a-3p
- hsa-miR-27a-3p
- hsa-miR-301b-3p
- hsa-miR-504-5p
